Reverse transcriptase thumb
Homo sapiens, Enrichr library InterPro Domains 2019

Set type: genes whose proteins contain a domain or belong to a family
Resource: https://www.ebi.ac.uk/interpro/

Genes (9):
- ERVK-19 (endogenous retrovirus group K member 19, envelope)
- ERVK-10 (endogenous retrovirus group K member 10)
- ERVK-8 (endogenous retrovirus group K member 8, envelope)
- ERVK-7 (endogenous retrovirus group K member 7)
- HERVK_113
- ERVK-18 (endogenous retrovirus group K member 18)
- ERVK-6 (endogenous retrovirus group K member 6, envelope)
- ERVK-25 (endogenous retrovirus group K member 25)
- ERVK-11 (endogenous retrovirus group K member 11)
